# brain compression

Organism: Homo sapiens
Source: Rat Genome Database disease ontology annotations
Evidence codes: IEP expression pattern

A brain disease that is characterized by pressure on the intracranial tissues by an effusion of blood or cerebrospinal fluid, an abscess, a neoplasm, a depressed fracture of the skull, or edema of the brain.

Genes annotated directly (1):
- CFL1 (cofilin 1): treatment, IEP PMID:25708984

Identifier: DOID:11457
Parent terms: is a Brain Injuries; is a Anatomical Pathological Conditions; is a brain disease
